Organism: Homo sapiens
Source: Orphanet rare diseases and associated genes

Associated genes (1):
- SLC16A2 (solute carrier family 16 member 2): disease-causing germline mutation(s), PMID:20301789 PMID:18398436

Disease: Allan-Herndon-Dudley syndrome
A rare X-linked syndromic intellectual disability with neuromuscular involvement characterized by a varying degree of neurodevelopmental delay including hypotonia, hypokinesia, dystonia and spasticity, and a wide range of clinical sequelae secondary to chronic peripheral thyrotoxicosis.
Identifier: ORPHA:59
Parent terms: is a Pure or complex X-linked spastic paraplegia; is a Rare syndromic intellectual disability without multiple congenital anomalies/dysmorphic syndrome; is a Syndrome of reduced sensitivity to thyroid hormone
